Organism: Danio rerio
Source: Alliance of Genome Resources disease annotations
Evidence codes: IEA electronic annotation

Associated genes (2):
- aspa (aspartoacylase): implicated via orthology, IEA based on ASPA (Hsa); IEA based on ASPA (Hsa), Aspa (Mmu), Aspa (Rno)
- sod2 (superoxide dismutase 2, mitochondrial): implicated via orthology, IEA based on Sod2 (Mmu)

Disease: Canavan disease
A leukodystrophy characterized by onset in early infancy, atonia of neck muscles, hypotonia, hyperextension of legs and flexion of arms, blindness, severe mental defect, megalocephaly, and death by 18 months on the average that has material basis in homozygous or compound heterozygous mutation in ASPA gene encoding aspartoacylase on chromosome 17p13.
Identifier: DOID:3613
Synonyms: ACY2 deficiency; Aminoacylase 2 Deficiency; ASPA Deficiency; Aspartoacylase Deficiency; Aspartoacylase Deficiency Disease; ASP Deficiency
Parent terms: is a autosomal recessive disease; is a leukodystrophy; is a Nervous System Heredodegenerative Disorders
